# EMC-BAC-1

Organism: Homo sapiens
Source: Harmonizome dataset Sanger Dependency Map Cancer Cell Line Proteomics
Set type: cell line
Association: gene-cell line associations by differential expression of genes across cell lines
Measurement: protein expression by mass spectrometry

cell line derived from -666 (Catalogue of Somatic Mutations In Cancer)

Higher abundance (100):
- ACAA1 (acetyl-CoA acyltransferase 1)
- AEBP2 (AE binding protein 2)
- AGL (amylo-alpha-1,6-glucosidase and 4-alpha-glucanotransferase)
- ANKLE2 (ankyrin repeat and LEM domain containing 2)
- ANKRD28 (ankyrin repeat domain 28)
- AP1G1 (adaptor related protein complex 1 subunit gamma 1)
- ATP11A (ATPase phospholipid transporting 11A)
- ATP6V0A2 (ATPase H+ transporting V0 subunit a2)
- BAIAP2 (BAR/IMD domain containing adaptor protein 2)
- C1orf116 (chromosome 1 open reading frame 116)
- CAVIN2 (caveolae associated protein 2)
- CD46 (CD46 molecule)
- CDC27 (cell division cycle 27)
- CDC50A (cell division cycle 50 P4-ATPase accessory subunit A)
- CDS1 (CDP-diacylglycerol synthase 1)
- CDS2 (CDP-diacylglycerol synthase 2)
- CHAF1A (chromatin assembly factor 1 subunit A)
- CLTB (clathrin light chain B)
- CLTC (clathrin heavy chain)
- CMTM6 (CKLF like MARVEL transmembrane domain containing 6)
- CNOT12 (CCR4-NOT transcription complex subunit 12)
- CROCC (ciliary rootlet coiled-coil, rootletin)
- CUL4B (cullin 4B)
- CWC22 (CWC22 spliceosome associated protein)
- DAD1 (defender against cell death 1)
- DNAJB2 (DnaJ heat shock protein family (Hsp40) member B2)
- DNAJB6 (DnaJ heat shock protein family (Hsp40) member B6)
- DYNC2H1 (dynein cytoplasmic 2 heavy chain 1)
- EMC3 (ER membrane protein complex subunit 3)
- EPS8L2 (EPS8 signaling adaptor L2)
- ERAP1 (endoplasmic reticulum aminopeptidase 1)
- EVPL (envoplakin)
- FAM117B (family with sequence similarity 117 member B)
- FASTKD1 (FASTK mitochondrial RNA regulator 1)
- FER1L4 (fer-1 like family member 4 (pseudogene))
- FURIN (furin, paired basic amino acid cleaving enzyme)
- GOSR1 (golgi SNAP receptor complex member 1)
- GTF2E2 (general transcription factor IIE subunit 2)
- GTSE1 (G2 and S-phase expressed 1)
- HECTD1 (HECT domain E3 ubiquitin protein ligase 1)
- HELZ2 (helicase with zinc finger 2)
- HERPUD2 (HERPUD family member 2)
- HIPK2 (homeodomain interacting protein kinase 2)
- HLA-F (major histocompatibility complex, class I, F)
- IER3IP1 (immediate early response 3 interacting protein 1)
- IQGAP2 (IQ motif containing GTPase activating protein 2)
- IRAK1 (interleukin 1 receptor associated kinase 1)
- KDM2A (lysine demethylase 2A)
- KDM3B (lysine demethylase 3B)
- KIAA0586 (KIAA0586)
- LANCL2 (LanC like glutathione S-transferase 2)
- LLGL2 (LLGL scribble cell polarity complex component 2)
- LOC105375357
- LRWD1 (leucine rich repeats and WD repeat domain containing 1)
- MED21 (mediator complex subunit 21)
- MED22 (mediator complex subunit 22)
- MRI1 (methylthioribose-1-phosphate isomerase 1)
- MYO1E (myosin IE)
- NAGK (N-acetylglucosamine kinase)
- NPEPPS (aminopeptidase puromycin sensitive)
- NT5C3A (5'-nucleotidase, cytosolic IIIA)
- OAS3 (2'-5'-oligoadenylate synthetase 3)
- OSTC (oligosaccharyltransferase complex non-catalytic subunit)
- PLEKHA7 (pleckstrin homology domain containing A7)
- PLGRKT (plasminogen receptor with a C-terminal lysine)
- PMF1 (polyamine modulated factor 1)
- PPL (periplakin)
- PSMD10 (proteasome 26S subunit, non-ATPase 10)
- RAB33B (RAB33B, member RAS oncogene family)
- RBM7 (RNA binding motif protein 7)
- RNF213 (ring finger protein 213)
- RPL26 (ribosomal protein L26)
- RPP38 (ribonuclease P/MRP subunit p38)
- RTN3 (reticulon 3)
- SCEL (sciellin)
- SDHAF2 (succinate dehydrogenase complex assembly factor 2)
- SEC11A (SEC11 homolog A, signal peptidase complex subunit)
- SEL1L (SEL1L adaptor subunit of SYVN1 ubiquitin ligase)
- SLC2A1 (solute carrier family 2 member 1)
- SLMAP (sarcolemma associated protein)
- SORBS2 (sorbin and SH3 domain containing 2)
- SPCS2 (signal peptidase complex subunit 2)
- SPEN (spen family transcriptional repressor)
- STIM1 (stromal interaction molecule 1)
- STT3B (STT3 oligosaccharyltransferase complex catalytic subunit B)
- STX17 (syntaxin 17)
- SYN1 (synapsin I)
- TBC1D13 (TBC1 domain family member 13)
- TGM2 (transglutaminase 2)
- TJP1 (tight junction protein 1)
- TMEM41B (transmembrane protein 41B)
- TRIOBP (TRIO and F-actin binding protein)
- TUSC3 (tumor suppressor candidate 3)
- UBE4A (ubiquitination factor E4A)
- UBR7 (ubiquitin protein ligase E3 component n-recognin 7)
- UNC93B1 (unc-93B1 regulator of TLR signaling)
- VPS45 (vacuolar protein sorting 45 homolog)
- WAC (WW domain containing adaptor with coiled-coil)
- YTHDF1 (YTH N6-methyladenosine RNA binding protein F1)
- ZNF318 (zinc finger protein 318)

Lower abundance (99):
ACO2, ACP6, AFG2B, BRAT1, BYSL, C1D, CAD, CAMK2G, CENPH, CHCHD3, CLDN12, CLDN3, CLPP, CTPS2, DDX41, DNMT1, DPM3, DR1, EHMT2, EIF4A2, ELAC2, EML2, EXOC2, EXOSC5, FAM50A,
FRA1D, GLE1, GTF2A2, GTF2E1, GTF2I, HNRNPM, ILF3, INIP, INSR, INTS5, KEAP1, KRR1, LAMTOR5, LETM1, LONP1, LSM8, LTV1, LYAR, MAK16, MAOB, MDH2, MED15, MIEN1, MLLT11, MRPL51,
MXRA7, MYO5C, NEK7, NELFA, NELL1, NFYB, NINJ2, NOC4L, NOSIP, NUDCD3, PHF6, PLCG1, POLR2C, POLR2E, PPIE, PPM1B, PPP1CC, PSMB6, PSMB7, PTPRC, RBFA, RBM45, RCSD1, RUVBL1, SAFB,
SKA3, SLC1A5, SLC6A3, SMAP2, SNF8, SNRPD2, SNX33, SPNS1, SRRT, TATDN1, TIGAR, TIMM13, TIMM21, TIMM44, TIMM8A, TJAP1, TRABD, TSPAN3, TSPYL1, UBXN7, VRK3, WDR3, WIPF1, ZNF608

Link: https://cellmodelpassports.sanger.ac.uk/passports/SIDM00048
